Gene set: PMC9975284-mmc4.xlsx-Terms With Genes S4 Top up-Symbol
Species: Homo sapiens
Database: Enrichr library Rummagene signatures
Study: PMC9975284
Set type: gene sets mined from supplementary tables of open-access papers
Resource: https://rummagene.com/

Labelled up (205):
ACTG1, ACTN1, ACTN4, ADAMTSL4, ADAR, ADGRG1, AFF1, AGRN, AHNAK, AKAP13, ALS2CL, ANKRD11, ANKRD17, APP, ARHGAP1, ARHGEF11, ARHGEF5, ATP13A2, ATP2A2, ATXN7, BAG3, BAZ2A, BCL9L, BMP2K, BNC1,
CAPN2, CBL, CCM2, CD82, CDSN, CEMIP, CEP170B, CIC, CLSTN1, CNOT12, CPEB4, CSF1R, CSNK1A1, CTTN, DDX3X, DHCR24, DIAPH1, DLGAP4, DPP9, DSP, DYNC1H1, DYNC1LI2, E2F4, EGFR, EHBP1L1,
EHD1, EIF4G1, EME2, EPAS1, EPN1, ERCC6, FAM120A, FKBP15, FKBP9, FLII, FOSL2, GJB2, GP1BA, H6PD, HDAC7, HGS, HIPK2, HK1, HSPG2, IFFO2, IFNA1, IFNA10, IFNA13, IFNA14, IFNA16,
IFNA17, IFNA2, IFNA21, IFNA4, IFNA5, IFNA6, IFNA7, IFNA8, IFNE, IL4R, INF2, IRAK1, ITGB4, JAK1, KDM2A, KIF1B, KIF1C, LAMB3, LARP1, LDLRAP1, LIMK1, LMNA, LRP1, LRRC8A, LTBP2,
MAML1, MAP7D1, MAPKBP1, MARK2, MAST4, MBD1, MED15, MEF2D, MICAL3, MICALL1, MIDEAS, MINK1, MKRN1, MKRN4P, MYH9, MYO1C, NCOR2, NDRG1, NDST1, NECTIN1, NFAT5, NFKB1, NIBAN2, NOTCH2, NUP62,
OTUD7B, P4HB, PACS1, PCDHGC5, PI4KB, PICALM, PIEZO1, PITPNA, PKM, PLD2, PLEC, PLEKHM1, PLEKHM2, PML, PPARD, PPFIBP1, PPL, PRKAR1A, PRKD2, PRPF8, PRR12, PTPN21, PXN, RAB11FIP5, RAPGEF1,
RAPGEF2, RAPH1, RBM10, RRBP1, RUBCN, SBNO2, SEMA4B, SEPTIN9, SETD1B, SFT2D2, SH3PXD2A, SH3RF2, SHC1, SLAIN2, SLC12A4, SLC8B1, SLC9A1, SMAD3, SMG5, SPTAN1, SSH1, STAT3, STK10, SUN2, SYNPO,
TBC1D2B, TFE3, TGOLN2, THEM5, TJP1, TMEM184B, TMEM214, TNFRSF1A, TOM1L2, TRAF3, TRIM41, TRIOBP, TRPV3, TTC7A, UBC, UBN1, USF3, UVSSA, VDR, VPS13D, VPS53, WASF2, WDFY3, WDR1, WNK1,
XDH, ZDHHC5, ZFYVE26, ZNF592, ZNFX1
